embryonic lethality between somite formation and embryo turning, complete penetrance
Mus musculus, Mouse Genome Informatics, Mammalian Phenotype annotations of single-gene genotypes

death of all organisms of a given genotype in a population between somite formation and the initiation of embryo turning (Mus: E8 to less than E9)

Identifier: MP:0011097
Synonyms: complete embryonic lethality between somite formation and embryo turning
Parent terms: is a embryonic lethality between somite formation and embryo turning; is a embryonic lethality between implantation and placentation, complete penetrance

Genes whose perturbation gives this phenotype (95):
- Acly (ATP citrate lyase): Acly<Gt(NPX098)Byg>/Acly<Gt(NPX098)Byg> PMID:14662765
- Adnp (activity-dependent neuroprotective protein): Adnp<tm1Goz>/Adnp<tm1Goz> PMID:12888219
- Alg5 (ALG5 dolichyl-phosphate beta-glucosyltransferase): Alg5<nero>/Alg5<nero> PMID:15755804
- Ankmy2 (ankyrin repeat and MYND domain containing 2): Ankmy2<tm1b(EUCOMM)Hmgu>/Ankmy2<tm1b(EUCOMM)Hmgu> PMID:32702291
- Arhgap21 (Rho GTPase activating protein 21): Arhgap21<Gt(RRR629)Byg>/Arhgap21<Gt(RRR629)Byg> PMID:29212046
- Arhgef7 (Rho guanine nucleotide exchange factor): Arhgef7<tm1d(EUCOMM)Wtsi>/Arhgef7<tm1d(EUCOMM)Wtsi> PMID:25512563
- Ash2l (ASH2 like histone lysine methyltransferase complex subunit): Ash2l<Gt(S3-11A1)Sor>/Ash2l<Gt(S3-11A1)Sor> PMID:20463296
- Atp2a2 (ATPase, Ca++ transporting, cardiac muscle, slow twitch 2): Atp2a2<tm1.1Raco>/Atp2a2<tm1.1Raco> PMID:24920669
- Bmp5 (bone morphogenetic protein 5): Bmp5<se-5RD300H>/Bmp5<se-5RD300H> PMID:5021246
- Brca2 (breast cancer 2, early onset): Brca2<tm1Mbn>/Brca2<tm1Mbn> PMID:10942534
- Cdc40 (cell division cycle 40): Cdc40<em2Jgg>/Cdc40<em2Jgg> PMID:33220177
- Cenpu (centromere protein U): Cenpu<tm1Hluo>/Cenpu<tm1Hluo> PMID:23724000
- Chrd (chordin): Chrd<tm1Emdr>/Chrd<tm1Emdr> PMID:12810603
- Cmtr1 (cap methyltransferase 1): Cmtr1<tm1a(EUCOMM)Hmgu>/Cmtr1<tm1a(EUCOMM)Hmgu> PMID:33086056
- Cops3 (COP9 signalosome subunit 3): Cops3<tm1Jrl>/Cops3<tm2Jrl> PMID:12972600
- Cpap (centrosome assembly and centriole elongation protein): Cpap<tm1.1Tkt>/Cpap<tm1.1Tkt> PMID:23213448
- Cript (cysteine-rich PDZ-binding protein): Cript<Tn(sb-rtTA)2427.SB1Ove>/Cript<Tn(sb-rtTA)2427.SB1Ove>
- Cyfip1 (cytoplasmic FMR1 interacting protein 1): Cyfip1<l7Rl1-3R>/Cyfip1<l7Rl1-3R>; Cyfip1<l7Rl1-2R>/Cyfip1<l7Rl1-2R>; Cyfip1<Gt(XG769)Byg>/Cyfip1<Gt(XG769)Byg>
- Dido1 (death inducer-obliterator 1): Dido1<tm2Cmar>/Dido1<tm2Cmar> PMID:21660050
- dmpl: dmpl/dmpl PMID:15755804
- Dync1h1 (dynein cytoplasmic 1 heavy chain 1): Dync1h1<TgTn(sb-rtTA,Tyr)2489AOve>/Dync1h1<TgTn(sb-rtTA,Tyr)2489AOve>
- Eif2s2 (eukaryotic translation initiation factor 2 subunit 2 beta): Eif2s2<Gt(XH413)Byg>/Eif2s2<Gt(XH413)Byg> PMID:19168544
- Epb41l5 (erythrocyte membrane protein band 4.1 like 5): Epb41l5<lulu>/Epb41l5<lulu> PMID:15755804
- Ercc3 (excision repair cross-complementing rodent repair deficiency, complementation group 3): Ercc3<tm1Jhjh>/Ercc3<tm1Jhjh> PMID:19114557
- essa1a: essa1a/essa1a PMID:15755804
- essa99j1: essa99j1/essa99j1 PMID:15755804
- essam2: essam2/essam2 PMID:15755804
- Ets2 (Ets proto-oncogene 2, transcription factor): Ets2<tm1Rgo>/Ets2<tm1Rgo> PMID:9573048; Ets2<tm5.2Rgo>/Ets2<tm5.2Rgo> PMID:19411629
- Ezh2 (enhancer of zeste 2 polycomb repressive complex 2 subunit): Ezh2<tm2.1Sho>/Ezh2<tm2.1Sho> PMID:19026780
- f8ga: f8ga/f8ga PMID:15755804
- Fbxl5 (F-box and leucine-rich repeat protein 5): Fbxl5<tm1Kei>/Fbxl5<tm1Kei> PMID:21907140
- Fdxr (ferredoxin reductase): Fdxr<tm1Xch>/Fdxr<tm1Xch> PMID:28747430
- Fgfr1 (fibroblast growth factor receptor 1): Fgfr1<Hspy>/Fgfr1<Hspy> PMID:21479780
- Gata4 (GATA binding protein 4): Gata4<Tg(Tyr)2265AOve>/Gata4<Tg(Tyr)2265AOve>
- Glul (glutamate-ammonia ligase): Glul<tm1Whla>/Glul<tm2Whla> PMID:17557305
- Gpx4 (glutathione peroxidase 4): Gpx4<tm1Yana>/Gpx4<tm1Yana> PMID:12745070
- Hk2 (hexokinase 2): Hk2<tm1Laak>/Hk2<tm1Laak> PMID:10428828
- Hsd17b12 (hydroxysteroid (17-beta) dehydrogenase 12): Hsd17b12<Gt(A030E06)Wrst>/Hsd17b12<Gt(A030E06)Wrst> PMID:20130115
- Htt (huntingtin): Htt<tm1Mem>/Htt<tm1Mem> PMID:7618107
- Hyou1 (hypoxia up-regulated 1): Hyou1<Tg(Tyr)2422BOve>/Hyou1<Tg(Tyr)2422BOve>
- Ippk (inositol 1,3,4,5,6-pentakisphosphate 2-kinase): Ippk<Gt(XA232)Byg>/Ippk<Gt(XA232)Byg> PMID:15939868
- Lias (lipoic acid synthetase): Lias<tm1Mae>/Lias<tm1Mae> PMID:16135825
- Lrpprc (leucine-rich PPR-motif containing): Lrpprc<tm1.2Lrsn>/Lrpprc<tm1.2Lrsn> PMID:22045337
- Map1b (microtubule-associated protein 1B): Map1b<tm1Rak>/Map1b<tm1Rak> PMID:8577753
- Metap2 (methionine aminopeptidase 2): Metap2<tm1.2Ccr>/Metap2<tm1.2Ccr> PMID:16790550
- Mtap (methylthioadenosine phosphorylase): Mtap<Gt(RRK081)Byg>/Mtap<Gt(RRK081)Byg> PMID:17534888
- Mybl2 (Myb proto-oncogene like 2): Mybl2<tm1Jof>/Mybl2<tm1Jof> PMID:16283626
- n-TUtca2 (nuclear encoded tRNA selenocysteine 2 (anticodon TCA)): n-TUtca2<tm1Mym>/n-TUtca2<tm1Mym> PMID:15831459
- Nckap1 (NCK-associated protein 1): Nckap1<khlo>/Nckap1<khlo> PMID:15755804
- Nodal (nodal growth differentiation factor): Nodal<TgR(MPSVNeo)413.dRob>/Nodal<tm4Rob> PMID:12842913
- Nr4a3 (nuclear receptor subfamily 4, group A, member 3): Nr4a3<tm1Wnt>/Nr4a3<tm1Wnt> PMID:13129926
- Nr6a1 (nuclear receptor subfamily 6, group A, member 1): Nr6a1<tm2Coo>/Nr6a1<tm2Coo> PMID:12381721
- Nup133 (nucleoporin 133): Nup133<mermaid>/Nup133<mermaid> PMID:15755804
- Pdcd10 (programmed cell death 10): Pdcd10<tm1.1Kwhi>/Pdcd10<tm1.1Kwhi> PMID:21490399
- Phb2 (prohibitin 2): Phb2<tm1.1Tlan>/Phb2<tm1.1Tlan> PMID:18281461
- Pik3cb (phosphatidylinositol-4,5-bisphosphate 3-kinase catalytic subunit beta): Pik3cb<tm1Nbm>/Pik3cb<tm1Nbm> PMID:11919689
- Pikfyve (phosphoinositide kinase, FYVE type zinc finger containing): Pikfyve<tm1Tssk>/Pikfyve<tm1Tssk> PMID:23322734
- Poglut1 (protein O-glucosyltransferase 1): Poglut1<wsnp>/Poglut1<wsnp> PMID:15755804
- Pold1 (polymerase (DNA directed), delta 1, catalytic subunit): Pold1<tm2Loeb>/Pold1<tm2Loeb> PMID:17785453
- Polg (polymerase (DNA directed), gamma): Polg<tm1.2Lrsn>/Polg<tm1.2Lrsn> PMID:15888483
- Polg2 (polymerase (DNA directed), gamma 2, accessory subunit): Polg2<tm1.1Wcc>/Polg2<tm1.1Wcc> PMID:23197651
- Prickle1 (prickle planar cell polarity protein 1): Prickle1<tm1Nue>/Prickle1<tm1Nue> PMID:19706528
- Ptk2 (PTK2 protein tyrosine kinase 2): Ptk2<tm1Imeg>/Ptk2<tm1Imeg> PMID:12595342
- Qki (quaking, KH domain containing RNA binding): Qki<qk-k2>/Qki<qk-k2> PMID:3410318
- Rab10 (RAB10, member RAS oncogene family): Rab10<tm1Tax>/Rab10<tm1Tax> PMID:25860786
- Rac1 (Rac family small GTPase 1): Rac1<tm1.1Djk>/Rac1<tm1.1Djk> PMID:12759446
- Rbpj (recombination signal binding protein for immunoglobulin kappa J region): Rbpj<tm1Kyo>/Rbpj<tm1Kyo> PMID:10476967
- S100a8 (S100 calcium binding protein A8 (calgranulin A)): S100a8<tm1Hume>/S100a8<tm1Hume> PMID:10438963
- s2ga: s2ga/s2ga PMID:15755804
- Sepsecs (Sep (O-phosphoserine) tRNA:Sec (selenocysteine) tRNA synthase): Sepsecs<tm1Usch>/Sepsecs<tm1Usch> PMID:34794077
- Serpind1 (serine (or cysteine) peptidase inhibitor, clade D, member 1): Serpind1<tm1Moto>/Serpind1<tm1Moto> PMID:17549254
- Sf1 (splicing factor 1): Sf1<Gt(pU17)1Teya>/Sf1<Gt(pU17)1Teya> PMID:17900258
- Slc40a1 (solute carrier family 40 (iron-regulated transporter), member 1): Slc40a1<tm1Dgen>/Slc40a1<tm1Dgen>
- Snai1 (snail family zinc finger 1): Snai1<tm1Grid>/Snai1<tm1Grid> PMID:11689706
- Suz12 (SUZ12 polycomb repressive complex 2 subunit): Suz12<tm1Hko>/Suz12<tm1Hko> PMID:21059868
- T (brachyury, T-box transcription factor T): T<Wis>/T<Wis> PMID:12140191
- t6ga: t6ga/t6ga PMID:15755804
- Tefm (transcription elongation factor, mitochondrial): Tefm<tm1.2Lrsn>/Tefm<tm1.2Lrsn> PMID:31036713
- Tgfbrap1 (transforming growth factor, beta receptor associated protein 1): Tgfbrap1<tm1Gsk>/Tgfbrap1<tm1Gsk> PMID:20961651
- Tln1 (talin 1): Tln1<tm4Crit>/Tln1<tm4Crit>
- Tpt1 (tumor protein, translationally-controlled 1): Tpt1<tm1.1Yen>/Tpt1<tm1.1Yen> PMID:17475776
- Traip (TRAF-interacting protein): Traip<tm1Jarh>/Traip<tm1Jarh> PMID:17927961
- Trim33 (tripartite motif-containing 33): Trim33<tm1.1Vk>/Trim33<tm1.1Vk> PMID:18543301
- Twnk (twinkle mtDNA helicase): Twnk<tm1.2Lrsn>/Twnk<tm1.2Lrsn> PMID:23393161
- Txnrd1 (thioredoxin reductase 1): Txnrd1<tm1.1Ees>/Txnrd1<tm1.1Ees> PMID:17697936
- Ugdh (UDP-glucose dehydrogenase): Ugdh<lzme>/Ugdh<lzme> PMID:15755804
- Vegfa (vascular endothelial growth factor A): Vegfa<tm2.1Nagy>/Vegfa<tm2.1Nagy> PMID:11934854
- Vps35l (VPS35 endosomal protein sorting factor like): Vps35l<em1Shis>/Vps35l<em1Shis> PMID:31712251; Vps35l<em2Shis>/Vps35l<em2Shis> PMID:31712251
- Vps41 (VPS41 HOPS complex subunit): Vps41<tm1.1Ywd>/Vps41<tm1.1Ywd> PMID:22698281
- w3ga: w3ga/w3ga PMID:15755804
- Wdhd1 (WD repeat and HMG-box DNA binding protein 1): Wdhd1<em1Isyu>/Wdhd1<em1Isyu> PMID:33716172
- Xrcc1 (X-ray repair complementing 1): Xrcc1<tm1Rpe>/Xrcc1<tm1Rpe> PMID:10191063
- Zbtb17 (zinc finger and BTB domain containing 17): Zbtb17<tm1Elr>/Zbtb17<tm1Elr> PMID:14560010
- Zfp568 (zinc finger protein 568): Zfp568<chato>/Zfp568<chato> PMID:15755804
- Zfr (zinc finger RNA binding protein): Zfr<tm1Reb>/Zfr<tm1Reb> PMID:11283266
